# ZNF251 (zinc finger protein 251)

Organism: Homo sapiens
Source: ChEA3 tissue library, all tissues
Content: genes co-expressed with the factor in samples of this tissue

Co-expressed genes (300):
KRT18P37, ZNF266, RP11-598O12.1, CCDC177, ANKRD20A10P, FTOP1, EFCAB6, FYRD1, SENP1, GPATCH2L, GAPDHP62, EPHA7, BRD8, MTPAP, KCNAB3, RP3-348I23.3, SAMD5, RP11-159H10.1, SRGAP2C, VN1R82P, HINFP, CHD7, INSL6, C9orf72, CEP57,
IFT46, RP3-419C19.3, NUDT3, AP3M2, CEP95, GLYATL1P2, MTMR7, FGF9, CAND1, ZNF785, POGZ, SOX4, ATRX, ZKSCAN2, TMEM89, ZNF107, NPM1P32, RPSAP33, ELAVL4, ETF1P3, MAP1B, RPGRIP1L, ZFP82, COQ6, DIP2C,
MTCO3P11, GABRA2, RALGAPA1P1, TBL1XR1, ANKRD18B, ZNF286B, NTRK3, RP11-763B22.7, MAP4K5, CTD-3199J23.6, FAM227B, SRGAP3, TCF23, FAM227A, HSF2, MAP2, MYL10, SLC24A1, RP11-15G8.1, RP4-635E18.9, TAS2R20, HEMK1, WSB1, BICD1, HNRNPDL,
DNM1P51, POLB, ANKRD10, CSNK1A1, CTD-2301A4.3, ZNF286A, ZNF529, HACD1, SLIRP-OT1, RP11-680E19.1, DPYSL2, ZNF714, DNAJC18, ZNF652, PHIP, NAA16, FBXO27, C17orf58, CTC-281F24.3, TIA1, RP11-646I6.3, NCAM1, ZNF730, BEND5, RGPD5,
AL365202.1, UBE3A, TCF4, ETNK1, CPT1C, TRPS1, ATP11C, POGLUT1, RP1-76C18.1, RP11-10L12.1, CBR4, PTBP2, OR10V3P, ZNF252P, ANKRD20A4P, ZNF605, KDM5B, ZNF682, RP3-363L9.1, SREK1, SBNO1, ZNF667, EFCAB3, TRIM73, CNTNAP2,
RP11-551L14.4, ENAH, HLA-L, GPR173, NDE1P2, R3HDM2, LAMTOR3, IGDCC4, AF111168.1, GPRASP3, ENPP6, ZNF354A, RUNX1T1, ZNF224, ACTMAP, FERP1, LINC02210, MCC, LHFPL5, C17orf75, OSGEPL1, H3-3B, DNAJC16, CLCN3P1, AC073415.2,
RAB6D, EP400P1, ZNF738, METTL15P1, MINDY2, STOX1, C6orf62, C1orf167, EPM2AIP1, KHDRBS2, ZNF292, CNOT4, RO60, ZNF624, RP11-539G18.1, SHANK2, ZNF610, RP11-153M3.1, XXBAC-BPG111L9.8, PFN2, FAM229B, C18orf32, DCLRE1C, SNCAIP, RC3H1,
ANKRD30B, CBFA2T2, NAA40, PLPP5, ZNF100, SPATS2, NICN1, RGS17, ZNF99, PMCHL2, ALG11, TAF11, ARMCX5, PIK3R3, PTPRG, RP11-619A10.1, KLHL28, IL1RAPL1, BRAFP1, CCDC27, NFIA, RAD52, YWHAQP6, FCRL2, PLCB1,
CLCN2, TMEM256P2, GRIA1, MSI2, CLLU1, NKTR, ST8SIA1, SYCP2, GPR137C, ZDHHC15, EFCAB10, RNPC3, DAAM1, USP47, SERHL2, MYT1L, MAP3K13, MORF4L1, HCAR1, ATF7IP, CCDC14, MRPS31P5, CSPG4P12, DCUN1D4, RP11-648O15.1,
CTD-2014N11.1, EYS, KBTBD6, SAR1A, RGMA, TMEM14A, MAPK10, ZNF773, TTC3, NANOS1, RP11-115D7.3, INTU, XRRA1, SKIDA1, ARID2, KCNQ3, PMS2, DADB-127H9.10, NREP, RBBP8P1, DYNC1I2, ZNF684, ZNF518B, PRORY, RP11-876N24.1,
UBA6, BCAS4, MAPK1IP1L, HERC2P9, C3orf70, LCN12, POMT1, DCAF7, PDZD9, RP4-682E18.1, TMEM80, TOM1L1, CRMP1, AC005281.1, PRDM4, RP11-307A17.2, SARM1, ZNF727, CCDC81, CCDC157, ARNT2, TENM4, DCX, ZNF124, AEBP2,
CDKL2, DNAH14, TRA2A, TRNT1, PLXNA3, CREBZF, ZBTB24, RP11-123C21.2, SFT2D3, ZNF814, MED31, OR2A1, FOXA2, CATSPERG, ZNF32, TSPYL1, SECISBP2, MAGI2, GRB7, FAM106A, TTC3P1, AP006285.1, AP006285.2, SLC10A5, GARNL3
